Set: Response to UV (GO:0009411)
Species: Homo sapiens
Database: Enrichr library GO Biological Process 2026
Set type: genes annotated to a Gene Ontology biological process
Resource: http://www.geneontology.org/

Genes (96):
DTL EIF2AK4 UBE4B ELANE RHBDD1 CCND1 ERCC5 ERCC3 CDKN2D NEDD4 BRSK1 CUL4A TMEM161A NOC2L IL12B CUL4B GPX1 DDB2 SDF4 BAK1 NSMCE3 TRIM32 SCARA3 POLD1 EGFR
AURKB MEN1 DDB1 RPAIN ATF4 SDE2 AKT1 TAF1 PRKCD N4BP1 DCUN1D3 METTL3 GTF2H2 MAPK8 SMPD1 PCLAF CAT MAP3K4 TRIAP1 UBE2A ERCC8 MYC NPM1 DHX36 MSH6
EIF2S1 CCAR2 KDM1A COPS9 UBE2B USP1 MFAP4 MSH2 ATR RPL26 MAP2K7 RUVBL2 MC1R SERPINB13 WRN MAP4K3 TP53I13 USF1 CIRBP ZBTB1 IVL ZRANB3 FBXW7 USP28 POLH
XPA PTPRK SIRT6 ERCC4 FEN1 PARP1 CASP9 RELA BCL3 IL12A UVSSA SPRTN POLK RHNO1 RBX1 AQP1 MAPK13 INO80 TP53 YY1 PRIMPOL
